# tRNA methyltransferase activity (GO:0008175)

Organism: Danio rerio
Source: FishEnrichr library GO Molecular Function 2018
Set type: genes annotated to a Gene Ontology molecular function

Genes (12):
thumpd2, thumpd3, trmt9b, ftsj1, trmt5, tyw3, mettl2a, alkbh8, trmt44, tyw2, si:dkey-85a20, trmo
